Disease: syndromic X-linked mental retardation 35
Species: Homo sapiens
Database: Alliance of Genome Resources disease annotations
Description: A syndromic X-linked intellectual disability that has material basis in mutation in the RPL10 gene on chromosome Xq28.
Identifier: DOID:0080241
Synonyms: INTELLECTUAL DEVELOPMENTAL DISORDER, X-LINKED, SYNDROMIC 35; INTELLECTUAL DISABILITY, X-LINKED, SYNDROMIC, 35; MRXS35; syndromic X-linked intellectual developmental disorder 35; syndromic X-linked intellectual disability 35
Parent terms: is a syndromic X-linked intellectual disability; is a X-linked recessive disease
Evidence codes: IAGP association of genotype and phenotype

Associated genes (1):
- RPL10 (ribosomal protein L10): implicated, IAGP
